Organism: Homo sapiens
Source: Enrichr library Rummagene signatures
Set type: gene sets mined from supplementary tables of open-access papers
Resource: https://rummagene.com/

Labelled down (305):
PRNP, PRKCB, TPM1, EPHX1, PLIN1, APCS, JAM3, ADH5, PDE5A, DPT, AHNAK, PLP1, CADM1, PTGFRN, SSPN, LGALS2, MRGPRF, PRELP, PLAT, BCAM, ITIH5, NEGR1, CAV2, CALD1, CSRP1,
SVIL, CHL1, SH3BGRL, ADH1B, AKR1B10, HSPB6, FABP4, FLNC, SPON1, KCNMB1, AK1, ILK, FECH, SERPINA1, EML1, SCGN, TNXB, PARVA, GSTM2, AOC3, CD34, SLC26A3, SORBS1, GNAI1, IRAG1,
A1BG, CHGA, ARHGEF37, CAVIN1, MAMDC2, PRKAA2, AQP1, PDLIM3, ABCA8, TPPP, ENO2, TBC1D1, MOGAT2, TUBB4A, PLPP3, CKB, CAND2, MCAM, SNAP25, SART1, HAPLN1, LMOD1, DNAJB5, JPH2, PYGM,
SGCE, PRUNE2, ITGA9, DES, SMTN, BCHE, ALDH1A1, CKM, DMD, SYNM, RSU1, MYO1C, BAG2, CAV1, HSPA12A, NRP2, PDE4D, CES1, DAG1, LAMC1, DMPK, MAB21L2, DNAJB4, GNG2, TUBB2B,
HDGFL3, MYADM, NOS1, CRMP1, PALLD, CA4, TPPP3, GC, PDLIM7, CLCA1, ITGA1, ATP2B4, AFM, ARHGAP6, LYVE1, FCGBP, NDRG2, CADM4, CRYAB, NID1, GLIPR2, OGN, RBPMS, LSAMP, LAMA5,
LHPP, AKAP12, MAP1B, LAMB2, TGFB1I1, HPGD, MAOB, PDE3A, RRAS, HBD, GSTM3, PFN2, CD81, ITGA5, OLFML3, COL6A3, PCK1, EEF1A2, SOD3, SBSPON, GAP43, HSPA2, SCN7A, EMP2, NPTN,
COL14A1, EPB41L3, CMA1, SNCG, PDE2A, FILIP1, PGM5, SLC25A4, ABI3BP, CNRIP1, CFL2, GNAO1, ASPN, MATN2, PLCD1, ETFDH, NIBAN1, SLC4A4, ACADS, AKR1B15, MYL6, SGCB, PRKAR2B, MYH11, PPP1R12C,
COL6A2, AHSG, NAPB, HSPB8, TAGLN3, CNN1, LUM, NCAM2, TNXA, ARHGAP10, CEACAM21, PRKACB, FOLR2, JCHAIN, CFD, JAM2, PRPH, PRKCA, PALM, CAVIN3, FABP1, CD36, KANK2, SYT1, HSPB7,
CSPG4, MPZ, COL6A1, CA2, PTGS1, ABI2, SPEG, FABP3, LIMS2, DCN, P2RX1, ACTA2, SORBS2, COL28A1, ATP1A3, L1CAM, DPP6, PIP5K1C, ADD2, TNS2, PPP1R14A, FHL1, ADH1C, TNS1, SELENOW,
CADM3, EHD2, NFASC, CP, CAB39L, NCAM1, CRABP1, HSPB1, CLCA4, CALB2, INA, ADH1A, LPP, CACNA2D1, ANK2, CPA3, CES1P1, MYLK, HYI, SYN1, DCLK1, GFRA1, FBN1, DTNA, MYL9,
PLIN4, DSTN, CAVIN2, SLMAP, MFAP5, HPX, RECK, PACSIN3, TUBB2A, FLNA, HSD11B2, PTBP2, ZG16, SGCD, OLFML1, DHRS11, FERMT2, SYP, VCL, CA1, KCNMA1, CAMK2G, ITGA7, SLC26A2, UGT2A3,
EPHX2, TMEM35A, MAOA, UCHL1, STXBP1, TF, GPM6A, TAGLN, APOA4, SYNPO2, HBB, FOLR3, RRAS2, CDH19, CAP2, PTPRS, VAT1L, PRKG1, PPP1R12B, ATP1A2, PEBP1, F13A1, SYNGR3, NEFL, ITGA3,
CMBL, MDH1, CNTN1, LDB3, SELENBP1

Set: PMC8441843-mmc6.xlsx-Down-regulated In tumors-Gene Names
Study: PMC8441843
